Phenotype: sensorineural hearing loss
Species: Mus musculus
Database: Mouse Genome Informatics, Mammalian Phenotype annotations of single-gene genotypes
Description: a form of progressive hearing loss due to a lesion of the auditory division of cranial nerve VIII or the inner ear
Identifier: MP:0004740
Parent terms: is a sensorineural hearing impairment

Genes whose perturbation gives this phenotype (38):
- Ildr1 (immunoglobulin-like domain containing receptor 1): Ildr1<tm1(KOMP)Wtsi>/Ildr1<tm1(KOMP)Wtsi> PMID:25822906
- Cacna1d (calcium channel, voltage-dependent, L type, alpha 1D subunit): Cacna1d<tm1Jst>/Cacna1d<tm1Jst> PMID:10929716; Cacna1d<tm1Jst>/Cacna1d<tm1Jst> PMID:12684182
- Slc26a4 (solute carrier family 26, member 4): Slc26a4<tm1Egr>/Slc26a4<tm1Egr> PMID:11152663; Slc26a4<tm1Egr>/Slc26a4<tm1Egr> PMID:14690057
- Pou3f4 (POU domain, class 3, transcription factor 4): Pou3f4<tm1Cren>/Y PMID:15574296
- Cdc14a (CDC14 cell division cycle 14A): Cdc14a<tm1a(EUCOMM)Hmgu>/Cdc14a<tm1a(EUCOMM)Hmgu> PMID:29293958; Cdc14a<tm1a(EUCOMM)Hmgu>/Cdc14a<tm1b(EUCOMM)Hmgu> PMID:29293958; Cdc14a<tm1b(EUCOMM)Hmgu>/Cdc14a<tm1b(EUCOMM)Hmgu> PMID:29293958; 1 more
- Ndp (Norrie disease (pseudoglioma) (human)): Ndp<tm1Wbrg>/Y PMID:12040033
- Pou4f3 (POU domain, class 4, transcription factor 3): Pou4f3<tm1.1(HBEGF)Rubel>/Pou4f3<+> PMID:25995473
- Col4a4 (collagen, type IV, alpha 4): Col4a4<m1Btlr>/Col4a4<m1Btlr> PMID:21196518
- Large1 (LARGE xylosyl- and glucuronyltransferase 1): Large1<myd>/Large1<myd> PMID:7602333
- Kcnq4 (potassium voltage-gated channel, subfamily Q, member 4): Kcnq4<tm1.1Tjj>/Kcnq4<tm1.1Tjj> PMID:16437162; Kcnq4<tm1.2Tjj>/Kcnq4<tm1.2Tjj> PMID:16437162; Kcnq4<tm1.2Tjj>/Kcnq4<+> PMID:16437162
- Slc44a2 (solute carrier family 44, member 2): Slc44a2<tm1.2Tec>/Slc44a2<tm1.2Tec> PMID:26463873
- Col4a3 (collagen, type IV, alpha 3): Col4a3<tm1Dec>/Col4a3<tm1Dec> PMID:9682811
- Gabrb3 (GABRB3, gamma-aminobutyric acid type A receptor subunit beta 3): Gabrb3<tm1Geh>/Gabrb3<tm1Geh> PMID:17021187
- Fgfr3 (fibroblast growth factor receptor 3): Fgfr3<tm1Dor>/Fgfr3<tm1Dor> PMID:8630492; Fgfr3<tm1Dor>/Fgfr3<tm1Dor> PMID:17117437
- Idua (iduronidase, alpha-L): Idua<tm1Efn>/Idua<tm1Efn> PMID:17101178
- Slc7a14 (solute carrier family 7 (cationic amino acid transporter, y+ system), member 14): Slc7a14<em1Jqu>/Slc7a14<em1Jqu> PMID:35394837; Slc7a14<em1Jin>/Slc7a14<em1Jin> PMID:35394837
- Gabra5 (gamma-aminobutyric acid type A receptor subunit alpha 5): Gabra5<tm1Twr>/Gabra5<tm1Twr> PMID:17021187
- Igf1 (insulin-like growth factor 1): Igf1<tm1Arge>/Igf1<tm1Arge> PMID:16420467
- Tmtc4 (transmembrane and tetratricopeptide repeat containing 4): Tmtc4<tm1(KOMP)Vlcg>/Tmtc4<tm1(KOMP)Vlcg> PMID:30188326
- Mpv17 (MpV17 mitochondrial inner membrane protein): Mpv17/Mpv17
- Myo7a (myosin VIIA): Myo7a<tm1b(EUCOMM)Wtsi>/Myo7a<tm1b(EUCOMM)Wtsi> PMID:31824252; Myo7a<tm1b(EUCOMM)Wtsi>/Myo7a<+> PMID:31824252
- Col11a2 (collagen, type XI, alpha 2): Col11a2<tm1Mne>/Col11a2<tm1Mne> PMID:10581026
- Emx2 (empty spiracles homeobox 2): Emx2<Pdo>/Emx2<+>
- Gabrb2 (gamma-aminobutyric acid type A receptor subunit beta 2): Gabrb2<tm1.1Twr>/Gabrb2<tm1.1Twr> PMID:17021187
- Slc19a2 (solute carrier family 19 (thiamine transporter), member 2): Slc19a2<tm1Ejn>/Slc19a2<tm1Ejn> PMID:16642288
- Slc12a6 (solute carrier family 12, member 6): Slc12a6<tm1Tjj>/Slc12a6<tm1Tjj> PMID:14532115
- Kcnma1 (potassium large conductance calcium-activated channel, subfamily M, alpha member 1): Kcnma1<tm1Ruth>/Kcnma1<tm1Ruth> PMID:15328414
- Synj2 (synaptojanin 2): Synj2<mozart>/Synj2<mozart> PMID:21423608
- Scarb2 (scavenger receptor class B, member 2): Scarb2<tm1Psa>/Scarb2<tm1Psa> PMID:16901941
- Ngfr (nerve growth factor receptor (TNFR superfamily, member 16)): Ngfr<tm1Jae>/Ngfr<tm1Jae> PMID:16564506
- Atp2b2 (ATPase, Ca++ transporting, plasma membrane 2): Atp2b2<tm1Ges>/Atp2b2<tm1Ges> PMID:9668038
- Slc17a8 (solute carrier family 17 (sodium-dependent inorganic phosphate cotransporter), member 8): Slc17a8<tm1Edw>/Slc17a8<tm1Edw> PMID:18215623
- Cdkn2d (cyclin dependent kinase inhibitor 2D): Cdkn2d<tm1Maro>/Cdkn2d<tm1Maro> PMID:12717441
- Thrb (thyroid hormone receptor beta): Thrb<tm3Few>/Thrb<tm3Few> PMID:12925699; Thrb<tm4Few>/Thrb<tm4Few> PMID:12925699
- Wbp2 (WW domain binding protein 2): Wbp2<tm2a(EUCOMM)Wtsi>/Wbp2<tm2a(EUCOMM)Wtsi> PMID:26881968
- Gata3 (GATA binding protein 3): Gata3<tm1Gsv>/Gata3<+> PMID:15207274
- Gjb6 (gap junction protein, beta 6): Gjb6<tm1Kwi>/Gjb6<tm1Kwi> PMID:12490528
- Psap (prosaposin): Psap<tm1Suz>/Psap<tm1Suz> PMID:17167097
